MAP3K8 human kinase ARCHS4 coexpression
Homo sapiens, Enrichr library ARCHS4 Kinases Coexp

Set type: genes whose expression correlates most with the named gene across public RNA-seq samples
Resource: http://amp.pharm.mssm.edu/archs4

Genes (299):
AC013444.1, ACOD1, ADCY7, ADGRE1, ADGRE2, ADORA2A, ADPRH, AHR, AIF1, AMPD3, AOAH, APOL3, ARHGDIB, ARID5A, ARPC2, ATF3, B2M, BACH1, BATF, BCL2A1, BCL3, BHLHE40, BID, BTG1, BTK,
C19orf38, C1orf162, C5AR1, CARD16, CASP1, CASP4, CCL3L3, CCR1, CCR5, CCRL2, CD274, CD300C, CD300E, CD300LB, CD302, CD4, CD40, CD48, CD53, CD68, CD74, CD80, CD83, CD86, CEBPB,
CEBPD, CH507-9B2.1, CIITA, CLEC12A, CLEC7A, CMTM6, CPVL, CSGALNACT2, CSRNP1, CTSS, CXCL16, CXCL2, CXCL3, CXCL8, CXCR4, CYBA, CYBB, CYTH1, CYTH4, CYTIP, DAPP1, DOCK10, DOCK2, DPYD, DRAM1,
DSE, DUSP2, DUSP5, EHD1, ELF1, ELL, EMILIN2, EMP3, EPSTI1, ETS2, ETV3, ETV3L, FCAR, FCER1G, FCGR2C, FERMT3, FES, FFAR3, FGD2, FGR, FOSB, FOSL2, GADD45B, GBP1, GBP2,
GNA13, GNA15, GPCPD1, GPR132, GPR183, GPR84, HCAR2, HCK, HCLS1, HCST, HLA-DMA, HLA-DMB, HLA-DPA1, HLA-DPB1, HLA-DQB1, HLA-DRA, HLA-DRB1, HLA-DRB3, HLA-DRB4, HLX, ICAM1, IER3, IFI30, IFIH1, IGSF6,
IL10, IL10RA, IL15RA, IL1A, IL1B, IL1RN, IL27, IL4I1, IL6, IMPDH1P10, INSIG1, IRAK2, IRAK3, IRF5, IRF8, ISG20, ITGAX, ITGB2, ITSN2, JUNB, KBTBD8, KDM6B, KLF4, KLF6, KMO,
LACTB, LAIR1, LAPTM5, LCP1, LCP2, LGALS9, LILRB1, LILRB2, LILRB4, LIPN, LPXN, LST1, LY86, LYN, LYZ, MAN2B1, MANBA, MCL1, MCOLN2, METRNL, MLKL, MMP19, MOB3C, MPEG1, MS4A4A,
MS4A6A, MS4A7, MSC, MX2, MYD88, MYO1G, MYO9B, N4BP2L1, NAMPTP1, NAP1L4P1, NCF2, NCKAP1L, NFKB1, NFKB2, NFKBIA, NFKBID, NFKBIE, NFKBIZ, NINJ1, NIPAL4, NLRP3, NOD2, NR4A2, NR4A3, NRROS,
OLR1, OSCAR, OSM, OTUD1, PARP12, PARVG, PDE4B, PELI1, PFKFB3, PIK3AP1, PIK3R5, PILRA, PIM3, PLAUR, PLCB2, PLEK, PLK3, PNP, PNRC1, PPP1R15A, PPP1R15B, PRKCD, PSTPIP2, PTGS2, PTK2B,
PTPN22, PTPN6, PTPRE, RAC2, RASGEF1B, RASSF5, RCSD1, REL, RELB, RELT, RGCC, RGS1, RGS2, RHBDF2, RILPL2, RIPK2, RIPK3, RNASE6, RNF19B, RP11-12A2.1, RP11-470B22.1, RUNX3, SAMSN1, SERPINB2, SH2B3,
SH3TC1, SIGLEC1, SIGLEC9, SLAMF7, SLC15A3, SLC2A6, SLC31A2, SLC43A2, SNX20, SOCS3, SOD2, SP100, SP110, SQOR, SRGN, STAT5A, STK17B, SYK, TAMALIN, TBXAS1, TFEC, THBD, THEMIS2, TICAM1, TLR2,
TLR4, TNF, TNFAIP2, TNFAIP3, TNFAIP6, TNFAIP8, TNFRSF14, TNFRSF1B, TNFSF13, TNFSF9, TNIP1, TNIP3, TPP1, TRAF1, TREM1, TRIB1, TRIM38, TYROBP, VAV1, WDFY4, ZC3H12A, ZFP36, ZNF267, ZNFX1
